Set: PMC4748538-12864 2016 2423 MOESM6 ESM.xlsx-Add File 6C Comp Up-Reg genes-Unnamed 1
Species: Homo sapiens
Database: Enrichr library Rummagene signatures
Study: PMC4748538
Set type: gene sets mined from supplementary tables of open-access papers
Resource: https://rummagene.com/

Labelled up (29):
- CLEC3B (C-type lectin domain family 3 member B)
- TMEM258 (transmembrane protein 258)
- ECHS1 (enoyl-CoA hydratase, short chain 1)
- ACE2 (angiotensin converting enzyme 2)
- SCP2 (sterol carrier protein 2)
- TC2N (tandem C2 domains, nuclear)
- TRAM1 (translocation associated membrane protein 1)
- KRTCAP2 (keratinocyte associated protein 2)
- CNPY2 (canopy FGF signaling regulator 2)
- CD63 (CD63 molecule)
- CTSL (cathepsin L)
- HSDL2 (hydroxysteroid dehydrogenase like 2)
- TMED3 (transmembrane p24 trafficking protein 3)
- TNC (tenascin C)
- ABHD3 (abhydrolase domain containing 3, phospholipase)
- AQP3 (aquaporin 3 (Gill blood group))
- CENPO (centromere protein O)
- HPGD (15-hydroxyprostaglandin dehydrogenase)
- TSPAN13 (tetraspanin 13)
- COQ2 (coenzyme Q2, polyprenyltransferase)
- ALG5 (ALG5 dolichyl-phosphate beta-glucosyltransferase)
- DHRS7 (dehydrogenase/reductase 7)
- OLR1 (oxidized low density lipoprotein receptor 1)
- IER3IP1 (immediate early response 3 interacting protein 1)
- CTSV (cathepsin V)
- KRT24 (keratin 24)
- QSOX1 (quiescin sulfhydryl oxidase 1)
- ALDH1L2 (aldehyde dehydrogenase 1 family member L2)
- BTBD19 (BTB domain containing 19)
